AIFM3 (Homo sapiens): relations recorded in curated interaction databases

AIFM3 interacts with APP (BioGRID) [PMID 21244100, 21832049]; FDPS (BioGRID) [PMID 26344197]; GRK6 (BioGRID) [PMID 33961781]; LZTR1 (IntAct/BioGRID) [PMID 28514442, 33961781]; NMT1 (IntAct/BioGRID) [PMID 28514442, 33961781]; NMT2 (IntAct/BioGRID) [PMID 28514442, 33961781]; PGK2 (IntAct/BioGRID) [PMID 28514442, 33961781]; PPIF (BioGRID) [PMID 26344197]; PRNP (IntAct/BioGRID) [PMID 18482256].